Organism: Arabidopsis thaliana
Source: Gene Ontology annotations
Aspect: molecular function
Evidence codes: IBA biological aspect of ancestor; IEA electronic annotation

Genes annotated directly (2):
- HMG2 (3-hydroxy-3-methylglutaryl-CoA reductase 2): enables, IEA; IBA
- HMG1 (hydroxy methylglutaryl CoA reductase 1): enables, IEA; IBA

GO term: hydroxymethylglutaryl-CoA reductase (NADPH) activity
Catalysis of the reaction: (R)-mevalonate + CoA + 2 NADP+ = (S)-3-hydroxy-3-methylglutaryl-CoA + 2 H+ + 2 NADPH.
Identifier: GO:0004420
Parent terms: is a oxidoreductase activity, acting on the CH-OH group of donors, NAD or NADP as acceptor
